resistance to chemicals: absent (sulfometuron methyl)
Saccharomyces cerevisiae S288C, Saccharomyces Genome Database phenotype annotations

Parent terms: is a resistance to chemicals: absent

Genes whose perturbation gives this phenotype (1):
- GCN2 (serine/threonine-protein kinase GCN2): null, classical genetics, unable to grow in the presence of sulfometuron methyl, a drug that causes starvation for branched-ch PMID:38440860
